Organism: Saccharomyces cerevisiae S288C
Source: Gene Ontology annotations
Aspect: cellular component
Evidence codes: IDA direct assay; NAS non-traceable author statement

Genes annotated directly (3):
- HRD3 (ubiquitin ligase complex subunit HRD3): part of, IDA PMID:16873065; NAS PMID:16873065
- KAR2 (Hsp70 family ATPase KAR2): part of, IDA PMID:16873065; NAS PMID:16873065
- YOS9 (Yos9p): part of, IDA PMID:16873065; NAS PMID:16873065

GO term: luminal surveillance complex
A multiprotein complex that recognizes ERAD-luminal misfolded substrates and brings them to the ubiquitination/extraction machinery. In yeast, this complex consists of Yos9p, Kar2p and Hrd3p proteins.
Identifier: GO:0034099
Parent terms: is a endoplasmic reticulum protein-containing complex; part of endoplasmic reticulum lumen
